Organism: Homo sapiens
Source: Harmonizome dataset DisGeNET Gene-Disease Associations
Set type: disease
Association: gene-disease associations curated from genetic association studies
Measurement: genetic association by data aggregation from genome-wide association and other genetic association studies

Genes (93):
ABL1, ACAT1, ADA2, ADAMTS13, AGER, ALK, ANTXR2, APOB, AQP1, AR, BAX, BCR, BLVRB, CALR, CBL, CCR7, CD177, CD274, COX8A, CPB2, CRP, CSF3, CSNK1A1, CXCL12, CXCR4,
DAAM1, ELANE, EPO, F2, FANCB, FGF2, HBB, HLA-DPA1, HLA-DQA1, HLA-DQB1, HMGCL, HP, HSP90AA1, IFNA1, IFNA13, IFNA2, IFNG, IFNGR1, IL10, IL1B, IL4, IL6, JAK2, KANK1, LAIR1,
LMNA, MECOM, MOK, MPL, MTHFD1, MUC16, NAAA, NF1, NFE2, P2RY12, PAEP, PDGFA, PDGFB, PDGFRB, PMM2, PRB1, RARS1, RPS14, RPS19, RUNX1, S100A8, SCO2, SF3B1, SH2B3, SKIC2,
SKIC3, SLU7, STAT5A, STAT5B, STING1, TBC1D24, TET2, TFRC, TGFB1, THPO, TPO, TRAF6, TRNT1, TUBA1B, TYMP, VEGFA, VWF, ZMPSTE24

Set: Thrombocytosis
A myeloma and blood platelet disease that is characterized by the presence of high platelet counts in the blood. (Human Disease Ontology, DOID_2228)
Link: https://www.disgenet.org/browser/0/1/0/C0836924
